# Immune System Role in Otitis Media

Organism: Homo sapiens
Source: Enrichr library Elsevier Pathway Collection
Set type: genes taking part in a curated pathway
Resource: http://www.transgene.ru/disease-pathways/

Genes (37):
IL18, CD14, IL12A, IKBKB, S100A9, CTSB, MAPK1, S100A8, TNF, IL6, MAP2K4, MYD88, TRAF6, MAPK8, CASP1, MAP2K3, TLR2, AGER, TLR4, TGFB1, IL1B, TIRAP, MAP3K7, NLRP3, IRAK4,
PYCARD, TXNIP, KRAS, NFKBIA, IRAK1, PDPK1, MAP2K6, IL33, AKT1, MAP2K7, IKBKG, IL23A
